GO term: polyamine metabolic process
Species: Nakaseomyces glabratus CBS 138
Database: Gene Ontology annotations
Description: The chemical reactions and pathways involving polyamines, any organic compound containing two or more amino groups.
Identifier: GO:0006595
Synonyms: polyamine metabolism
Parent terms: is a biogenic amine metabolic process
Child terms with annotated genes: polyamine biosynthetic process (2); spermine metabolic process (1); spermidine metabolic process (1)
Aspect: biological process
Evidence codes: IEA electronic annotation

Genes annotated directly (2):
- SPE3 (spermidine synthase): acts upstream of or within, IEA
- SPE4 (spermine synthase): acts upstream of or within, IEA

Further genes annotated to more specific terms (2):
- CAGL0D00484g
- SPE2 (adenosylmethionine decarboxylase SPE2)
